Organism: Xenopus laevis
Source: Alliance of Genome Resources disease annotations
Evidence codes: IEA electronic annotation

Associated genes (2):
- slc7a5.L (solute carrier family 7 member 5 L homeolog): marker via orthology, IEA based on SLC7A5 (Hsa)
- slc7a5.S (solute carrier family 7 member 5 S homeolog): marker via orthology, IEA based on SLC7A5 (Hsa)

Further genes annotated to more specific terms (151):
osbp2.L, muc2.L, fut1.L, prex2.L, mdm2.L, gnas.S, hgf.L, fgf2.S, rnf43.S, adrb2.S, gata6.L, fut2.L, cycs.L, tgfb1.S, slc60a1.L, alb.S, socs3.S, mmp9.2.L, gstp1.L, anxa2.S, bap1.S, rassf8.L, runx1.S, il6.S, becn1.L,
il1r2.L, kit.S, atg101.L, anxa2.L, adrb2.L, slc4a4.L, kmt2c.L, slc60a1.S, ezh2.S, met.L, tgfb1.L, mthfr.L, wdhd1.L, mthfr.S, prss56.L, muc5ac.S, rac1.L, krasl.L, krasl.S, muc6.L, fscn1.L, ins.S, hsp90ab1.L, kmt2c.S, gata6.S,
met.S, osbp2.S, hdac6.L, rassf8.S, ezh2.L, il4r.S, il6.L, hgf.S, runx3.S, idh2.S, thbs1.S, panx2.L, fut2.S, mmp9.2.S, nos2.L, pir.L, socs3l.L, fas.S, pbrm1.L, ncam1.S, alox5.S, faslg.L, hsp90aa1.L, socs3.L, fscn1.S,
ncam1.L, bap1.L, atg101.S, prss2.L, ppia.L, ogg1.L, smad10.L, braf.L, tep1.L, alb.L, mmp2.S, alox5.L, gnas.L, idh1.L, cycs.S, pawr.S, ptgs2.S, mki67.L, runx1.L, slc4a4.S, wnt9a.L, xpo1.S, apc.S, panx2.S, wnt9a.S,
muc5ac.L, abcc2.L, mdm2.S, muc4.S, ppp3ca.S, braf.S, arid1a.L, pten.S, smad4.S, thbs1.L, ttr.S, fgf2.L, gstm1.S, socs3l.S, idh1.S, notch1.S, prss56.S, hsp90ab1.S, smad10.S, smad4.L, lrp1b.L, idh2.L, ins.L, mgmt.L, pawr.L,
kit.L, apoa1.S, muc4.L, nos2.S, rnf43.L, mgmt.S, mki67.S, ppp3ca.L, mmp9.S, ttr.L, prex2.S, il4r.L, ppia.S, runx3.L, faslg.S, pten.L, arid1a.S, notch1.L, ptgs2.L, lrp1b.S, fut1.S, sox2.S, apoa1.L, sox2.L, xpo1.L,
apc.L

Disease: bile duct adenocarcinoma
A bile duct carcinoma that derives from epithelial cells of glandular origin.
Identifier: DOID:4896
Parent terms: is a adenocarcinoma; is a bile duct carcinoma
Child terms with annotated genes: extrahepatic bile duct adenocarcinoma (6); cholangiocarcinoma (153)
